Organism: Homo sapiens
Source: Enrichr library Rummagene transcription factors
Set type: gene sets mined from supplementary tables of open-access papers
Resource: https://rummagene.com/

Genes (44):
ALDOA, APOA4, APPBP2, B4GALNT1, CCT3, CDC34, CLPP, EIF3G, G6PD, GSPT1, GSTO1, HPRT1, HSP90AA1, HSP90AA4P, HSPA9, IL13, KLK1, MATK, MOGS, MRPS18B, NOS2, PDIA4, PGD, PHGDH, PSAT1,
PSMA4, PSMD12, RARS1, RBBP7, RPLP0, RPLP0P6, RPS16, RRS1, RUVBL1, SHMT2, SLC2A1, SLC3A1, SOD2, STIP1, TKT, TP53, TPI1, UBC, USP14

Gene set: PMC6772115-JCB-120-18332-s003.xlsx-NFE2L2-Dataset Gene ID NFE2L2
Study: PMC6772115
